Gene list: Deafness autosomal dominant nonsyndromic sensorineural 3
Species: Homo sapiens
Database: Enrichr library Rare Diseases AutoRIF ARCHS4 Predictions
Set type: genes associated with a disease
Resource: https://amp.pharm.mssm.edu/geneshot/

Genes (200):
ACACA, ACCSL, ACTL8, ACTN4, AHCY, AKT1, ANKRD52, AP1M2, AP3D1, ARHGAP35, ARHGAP39, ARHGEF16, ARHGEF5, ATN1, ATP2C2, ATXN2L, BAG6, BAIAP2, BAIAP2L1, BICDL2, BLTP2, BOD1, CAMSAP3, CANT1, CAPN1,
CARM1, CCAR2, CCDC17, CCDC6, CCDC78, CCDC85C, CDC42BPB, CDC42BPG, CDH1, CDK16, CDS1, CELSR1, CEP170B, CFAP58, CGN, CHERP, CLDN4, CLUH, CMTM4, CNOT12, CTNNA1, CTNND1, CYB561, DAG1, DDR1,
DNAH10, DNAH3, DNMT1, DVL3, EEF2, EIF3B, EIF4G1, ELF3, EP400, EPN3, ESPL1, ESRP1, ESRP2, EZR, FBXL19, FGFRL1, FKBP4, FOXA1, FOXM1, FOXP4, GANAB, GBF1, GCN1, GEMIN5, GIPC1,
GNA11, GOLM1, GPR107, GSE1, GTF3C1, HCFC1, HDGF, HDLBP, HMGXB3, HNRNPL, HNRNPUL1, ICMT, IFT140, ILF3, INCENP, INTS1, JAG2, JPT2, JUP, KDM5C, KHSRP, KIFC1, KLC2, KPNA7, LARP1,
LMNB2, LONP1, LRP5, LRRC45, LRRC46, LRRC59, LRRC71, LSR, MAPK15, MAZ, MYBBP1A, MYBL2, MYH14, MYO1C, MYO5B, NACC1, NCOR2, NHSL3, NLRP13, NLRP4, NLRP9, NSD2, NUMA1, PCNX3, PHRF1,
PLXNB2, PPP5C, PROSER1, PRPF19, PRPF8, PRR12, PRR15, PRRC2A, PRRC2B, PTBP1, PTPA, PTPRF, PYCR1, RAB25, RAD23B, RAI1, RANGAP1, REPIN1, RHPN2, RNF40, SACK1H, SCAF1, SCRIB, SEC16A, SH2D4A,
SH3GLB2, SHROOM3, SLC22A23, SLC25A10, SLC39A7, SLC44A4, SLC9A2, SMARCD2, SMG5, SPINDOC, SRCAP, SREBF2, SSRP1, ST14, STRN4, SUN1, TAF15, TAOK2, TBC1D9B, TENT4A, TICRR, TJP3, TMEM132A, TMEM63B, TNPO2,
TPPP3, TRAF4, TRAF7, TRIM28, TRPV4, TSPAN1, TUBA4B, TUBB4B, TUBB7P, TUBB8P7, TUBBP5, U2AF2, UBA1, UPF1, VARS1, VAV2, WDR38, WDR45B, WDR5, WFDC2, YBX2, ZBTB12, ZBTB42, ZDHHC5, ZNF664
